Phenotype: roaming reduced
Species: Caenorhabditis elegans
Database: WormBase phenotype annotations
Description: Animals exhibit a decrease in their high-speed movement in the forward direction with brief backward movement compared to control. In C. elegans, Animals do not move more than a few body lengths from their starting position and searches occur locally with pivoting behavior.
Identifier: WBPhenotype:0001639
Parent terms: is a foraging reduced; is a locomotion reduced; is a roaming variant

Genes whose perturbation gives this phenotype (81):
- C01G10.20: (allele) WBPaper00043908
- C25D7.19: (allele) WBPaper00043908
- ceh-36 (Homeobox protein ceh-36): (allele) WBPaper00035327
- che-2 (WD_REPEATS_REGION domain-containing protein): (allele) WBPaper00035327
- daf-19 (RFX-like transcription factor daf-19): (allele) WBPaper00032252; (allele) WBPaper00053550
- daf-2 (Insulin-like receptor subunit beta;Protein kinase domain-containing protein;receptor protein-tyrosine kinase): (allele) WBPaper00035327
- daf-7 (Dauer larva development regulatory growth factor daf-7): (allele) WBPaper00035327
- dop-2 (Dopamine receptor 2): (allele) WBPaper00043908
- egg-5 (Inactive protein-tyrosine phosphatase egg-5): (allele) WBPaper00043908
- egl-10 (Regulator of G-protein signaling egl-10): (allele) WBPaper00043908
- egl-12: (allele) WBPaper00043908
- egl-14: (allele) WBPaper00043908
- egl-15 (Myoblast growth factor receptor egl-15;receptor protein-tyrosine kinase): (allele) WBPaper00043908
- egl-18 (Putative transcription factor egl-18): (allele) WBPaper00043908
- egl-21 (Carboxypeptidase E): (allele) WBPaper00043908
- egl-5 (Homeobox protein egl-5): (allele) WBPaper00043908
- egl-6 (G-protein coupled receptors family 1 profile domain-containing protein): (allele) WBPaper00043908
- ets-5 (ETS domain-containing protein;ETS domain-containing transcription factor ets-5): (allele) WBPaper00050780
- F53F10.9: (allele) WBPaper00043908
- F54E4.4 (ShKT domain-containing protein): (allele) WBPaper00043908
- F55A8.7: (allele) WBPaper00043908
- flp-13 (SPSAVPLIRF-amide): (allele) WBPaper00043908
- flr-1 (amiloride-sensitive sodium channel family protein): (allele) WBPaper00043908
- gly-2 (Alpha-1,6-mannosylglycoprotein 6-beta-N-acetylglucosaminyltransferase): (allele) WBPaper00043908
- hcf-1 (Host cell factor homolog hcf-1): (allele) WBPaper00043908
- ins-25 (INSulin related): (allele) WBPaper00043908
- ins-28 (INSulin related): (allele) WBPaper00043908
- ins-4 (putative insulin-like peptide beta-type 1): (allele) WBPaper00043908
- jnk-1 (Stress-activated protein kinase jnk-1): (allele) WBPaper00043908
- mec-10 (Degenerin mec-10): (allele) WBPaper00043908
- mec-4 (Degenerin mec-4): (allele) WBPaper00067073
- mksr-2 (B9 domain-containing protein 2): (allele) WBPaper00060708
- npr-10 (G-protein coupled receptors family 1 profile domain-containing protein): (allele) WBPaper00043908
- npr-9 (Galanin-like G-protein coupled receptor npr-9): (allele) WBPaper00031455
- rab-3 (Ras-related protein Rab-3): (allele) WBPaper00043908
- sma-2 (Dwarfin sma-2;MH2 domain-containing protein): (allele) WBPaper00043908
- sma-3 (Dwarfin sma-3): (allele) WBPaper00043908
- sng-1 (Synaptogyrin homolog 1): (allele) WBPaper00043908
- T10A3.2 (ncRNA): (allele) WBPaper00043908
- T10A3.5 (ncRNA): (allele) WBPaper00043908
- T14B1.1 (DUF4116 domain-containing protein): (allele) WBPaper00043908
- tph-1 (Biopterin-dependent aromatic amino acid hydroxylase family profile domain-containing protein): (allele) WBPaper00035327
- ttx-3 (LIM/homeobox protein ttx-3): (allele) WBPaper00035327
- unc-1 (Band 7 domain-containing protein;Protein unc-1): (allele) WBPaper00043908
- unc-10 (Rab-3-interacting molecule unc-10): (allele) WBPaper00043908
- unc-101 (AP-1 complex subunit mu-1-I;MHD domain-containing protein): (allele) WBPaper00043908
- unc-103 (Cyclic nucleotide-binding domain-containing protein;Potassium voltage-gated channel unc-103): (allele) WBPaper00043908
- unc-104 (Kinesin-like protein unc-104): (allele) WBPaper00043908
- unc-108 (Ras-related protein Rab-2): (allele) WBPaper00043908
- unc-115 (Actin-binding lim zn-finger protein limatin involved in axon guidance): (allele) WBPaper00043908
- unc-116 (Kinesin heavy chain): (allele) WBPaper00043908
- unc-122 (Olfactomedin-like domain-containing protein): (allele) WBPaper00043908
- unc-14 (RUN domain-containing protein): (allele) WBPaper00043908
- unc-16 (JNK-interacting protein): (allele) WBPaper00043908
- unc-18 (Acetylcholine regulator unc-18): (allele) WBPaper00043908
- unc-2 (Voltage-dependent calcium channel type A subunit alpha-1): (allele) WBPaper00043908
- unc-26 (Synaptojanin): (allele) WBPaper00043908
- unc-3 (Transcription factor unc-3): (allele) WBPaper00043908
- unc-30 (Homeobox domain-containing protein;Homeobox protein unc-30): (allele) WBPaper00043908
- unc-32 (V-type proton ATPase 116 kDa subunit a 1): (allele) WBPaper00043908
- unc-34 (VASP tetramerization domain-containing protein;VASP_tetra domain-containing protein;WH1 domain-containing protein): (allele) WBPaper00043908
- unc-38 (Acetylcholine receptor subunit alpha-type unc-38): (allele) WBPaper00043908
- unc-4 (Homeobox protein unc-4): (allele) WBPaper00043908
- unc-40 (Netrin receptor unc-40): (allele) WBPaper00043908
- unc-42 (Homeobox protein unc-42): (allele) WBPaper00043908
- unc-44 (AO66 ankyrin;Ankyrin-2;Trans-sialidase;UNC-44;ZU5 domain-containing protein): (allele) WBPaper00043908
- unc-55 (Nuclear hormone receptor unc-55): (allele) WBPaper00043908
- unc-60 (Actin-depolymerizing factor 2): (allele) WBPaper00043908
- unc-63 (Acetylcholine receptor subunit alpha-type unc-63): (allele) WBPaper00043908
- unc-68 (Ryanodine receptor): (allele) WBPaper00043908
- unc-69 (Short coiled-coil protein;Short coiled-coil protein homolog): (allele) WBPaper00043908
- unc-7 (Innexin;Innexin unc-7): (allele) WBPaper00043908
- unc-75 (RRM domain-containing protein): (allele) WBPaper00043908
- unc-76 (MitMem_reg domain-containing protein;UNC-76): (allele) WBPaper00043908
- unc-77 (Sodium leak channel NALCN): (allele) WBPaper00043908
- unc-79 (Uncoordinated protein 79): (allele) WBPaper00043908
- unc-8 (Degenerin unc-8): (allele) WBPaper00043908
- unc-9 (Innexin;Innexin unc-9): (allele) WBPaper00043908
- unc-98 (Zinc finger protein unc-98): (allele) WBPaper00043908
- vab-7 (Homeobox protein vab-7): (allele) WBPaper00043908
- ZK1290.18 (ncRNA): (allele) WBPaper00035327
